Organism: Candida albicans SC5314
Source: Gene Ontology annotations
Aspect: biological process
Evidence codes: IBA biological aspect of ancestor

Genes annotated directly (2):
- RUB1 (NEDD8 family protein): involved in, IBA
- TFS1 (Tfs1p): involved in, IBA

Further genes annotated to more specific terms (3):
- CAALFM_C405250WA (uncharacterized protein)
- PMT1 (dolichyl-phosphate-mannose-protein mannosyltransferase)
- PMT4 (dolichyl-phosphate-mannose-protein mannosyltransferase)

GO term: regulation of proteolysis
Any process that modulates the frequency, rate or extent of the hydrolysis of a peptide bond or bonds within a protein.
Identifier: GO:0030162
Synonyms: regulation of peptidolysis
Parent terms: is a regulation of protein metabolic process
Regulates: regulates proteolysis
Child terms with annotated genes: negative regulation of proteolysis (2); positive regulation of proteolysis (1)
